Organism: Mus musculus
Source: Gene Ontology annotations
Aspect: biological process
Evidence codes: IMP mutant phenotype

Genes annotated directly (1):
- Bmpr1a (bone morphogenetic protein receptor, type 1A): acts upstream of or within, IMP (occurs in head somite) PMID:16943278

GO term: neural plate mediolateral regionalization
The process that regulates the coordinated growth and differentiation that establishes the non-random mediolateral spatial arrangement of the neural plate.
Identifier: GO:0021998
Parent terms: is a neural plate regionalization
